Organism: Mus musculus
Source: miEAA, miRWalk GO mature

microRNAs (19):
- mmu-let-7b-5p
- mmu-miR-101a-3p
- mmu-miR-122-5p
- mmu-miR-134-5p
- mmu-miR-149-5p
- mmu-miR-17-5p
- mmu-miR-181a-5p
- mmu-miR-19b-3p
- mmu-miR-24-3p
- mmu-miR-26a-5p
- mmu-miR-301b-3p
- mmu-miR-30e-5p
- mmu-miR-31-5p
- mmu-miR-324-3p
- mmu-miR-340-5p
- mmu-miR-362-5p
- mmu-miR-425-5p
- mmu-miR-709
- mmu-miR-7b-5p

microRNA set: GO0007568 aging
